Gene set: Kidney-L2-Outer Medullary Collecting Duct Principal
Species: Homo sapiens
Database: Enrichr library Azimuth 2023
Set type: marker genes of a cell type
Resource: https://azimuth.hubmapconsortium.org/

Genes (9):
ABTB2, ANK3, BMPR1B, CADPS2, MECOM, PAPPA, PIK3C2G, PRKAG2, TRPM3
